Organism: Saccharomyces cerevisiae
Source: YeastEnrichr library GO Molecular Function 2018
Set type: genes annotated to a Gene Ontology molecular function

Genes (31):
PDR11, BPT1, CDC50, DNF2, YKR104W, ADP1, YBT1, PDR12, DRS2, PXA2, NFT1, ATM1, DNF1, YOR1, PDR10, SNQ2, YOL075C, STE6, AUS1, LEM3, VMR1, RSB1, NEO1, PDR18, PDR15,
PXA1, BCS1, DNF3, YCF1, PDR5, YNR048W

Gene set: ATPase activity, coupled to movement of substances (GO:0043492)
